# establishment or maintenance of epithelial cell apical/basal polarity (GO:0045197)

Organism: Danio rerio
Source: FishEnrichr library GO Biological Process 2018
Set type: genes annotated to a Gene Ontology biological process

Genes (29):
atp1b1a cdh2 crb1 crb2a crb2b dlg1a dlg1b dlg2 dlg3 dlg4b epb41l5 erbin fn1a jag2b lin7a lin7b lin7c lrrc40 lrrc59 mtcl1 mtcl3a notch1b pals1a pard3ab pard3bb
pdzd11 prkci rras scrib
